Organism: Mus musculus
Source: Gene Ontology annotations
Aspect: cellular component
Evidence codes: EXP inferred from experiment; IDA direct assay; IEA electronic annotation; IEP expression pattern; IMP mutant phenotype; ISO sequence orthology

Genes annotated directly (42):
- Adcy1 (adenylate cyclase 1): is active in, IDA PMID:9547227; IMP PMID:9547227
- Adcy8 (adenylate cyclase 8): is active in, IDA PMID:14585998; IMP PMID:14585998
- Afdn (afadin, adherens junction formation factor): is active in, IDA PMID:11827984
- Akap7 (A kinase anchor protein 7): is active in, IDA PMID:27911261; IMP PMID:27911261
- Bace1 (beta-site APP cleaving enzyme 1): is active in, IDA PMID:18753368; IMP PMID:18753368; IDA PMID:23820808
- Bdnf (brain derived neurotrophic factor): is active in, IDA PMID:22412021
- C1ql2 (complement component 1, q subcomponent-like 2): is active in, IDA PMID:27133466; IMP PMID:27133466
- C1ql3 (C1q-like 3): is active in, IDA PMID:27133466; IMP PMID:27133466
- C9orf72 (C9orf72, member of C9orf72-SMCR8 complex): is active in, IDA PMID:31651360; IEP PMID:31651360
- Cacng2 (calcium channel, voltage-dependent, gamma subunit 2): is active in, IDA PMID:11140673; IEP PMID:11140673; IMP PMID:11140673
- Calb1 (calbindin 1): is active in, IDA PMID:12691666; IMP PMID:12691666
- Capzb (capping actin protein of muscle Z-line subunit beta): is active in, IDA PMID:20545768
- Cdh9 (cadherin 9): is active in, IDA PMID:21867881; IMP PMID:21867881 | located in, IDA PMID:21867881
- Ctnna2 (catenin alpha 2): is active in, IDA PMID:8909549
- Dtnbp1 (dystrobrevin binding protein 1): is active in, IDA PMID:16980328
- Efnb3 (ephrin B3): is active in, IDA PMID:16571754; IMP PMID:16571754
- Ephb2 (Eph receptor B2): is active in, IDA PMID:30185604
- Fmr1 (fragile X messenger ribonucleoprotein 1): is active in, IDA PMID:19193898
- Gnai2 (G protein subunit alpha i2): is active in, IDA PMID:16606834; IMP PMID:16606834
- Gper1 (G protein-coupled estrogen receptor 1): is active in, EXP PMID:29421611; IDA PMID:29421611
- Grik2 (glutamate receptor, ionotropic, kainate 2 (beta 2)): is active in, EXP PMID:22345355; IDA PMID:22345355; IMP PMID:22345355; IDA PMID:9580260; 1 more
- Grik4 (glutamate receptor, ionotropic, kainate 4): is active in, IDA PMID:12954862 | located in, IEA
- Grik5 (glutamate receptor, ionotropic, kainate 5 (gamma 2)): is active in, IDA PMID:12954862; EXP PMID:22345355; IDA PMID:22345355; IMP PMID:22345355 | located in, IEA
- Lnx1 (ligand of numb-protein X 1): is active in, IDA PMID:30185604; IMP PMID:30185604
- Napepld (N-acyl phosphatidylethanolamine phospholipase D): is active in, IDA PMID:18234884
- Nectin1 (nectin cell adhesion molecule 1): is active in, IDA PMID:11827984; IEP PMID:11827984
- Nectin3 (nectin cell adhesion molecule 3): is active in, IDA PMID:11827984; IEP PMID:11827984
- P2rx3 (purinergic receptor P2X, ligand-gated ion channel, 3): is active in, IDA PMID:17074061; IMP PMID:17074061
- Ppp3r1 (protein phosphatase 3, regulatory subunit B, alpha isoform (calcineurin B, type I)): is active in, IDA PMID:23825400; IMP PMID:23825400
- Prkar1b (protein kinase, cAMP dependent regulatory, type I beta): is active in, IDA PMID:8548807; IMP PMID:8548807
- Ptprd (protein tyrosine phosphatase receptor type D): is active in, IDA PMID:10856223; IMP PMID:10856223
- Rapgef4 (Rap guanine nucleotide exchange factor (GEF) 4): is active in, IDA PMID:25904804; IMP PMID:25904804
- Rnf19a (ring finger protein 19A): is active in, EXP PMID:26553645; IDA PMID:26553645; IMP PMID:26553645
- Sh3gl1 (SH3-domain GRB2-like 1): is active in, ISO | located in, ISO
- Slc30a3 (solute carrier family 30 (zinc transporter), member 3): is active in, IDA PMID:9990090; IEP PMID:9990090; IMP PMID:9990090
- Slc39a3 (solute carrier family 39 (zinc transporter), member 3): located in, IDA PMID:35169020
- Stxbp5 (syntaxin binding protein 5 (tomosyn)): is active in, IDA PMID:18936251; IEP PMID:18936251; IMP PMID:18936251
- Sumo2 (small ubiquitin-like modifier 2): is active in, IDA PMID:37009224; IEP PMID:37009224
- Syt12 (synaptotagmin XII): colocalizes with, IMP PMID:23739973 | is active in, IDA PMID:23739973; IMP PMID:23739973
- Syt9 (synaptotagmin IX): is active in, IDA PMID:17521570; IEP PMID:17521570; IMP PMID:17521570
- Unc13b (unc-13 homolog B): is active in, IDA PMID:19700493; IMP PMID:19700493
- Ywhaz (tyrosine 3-monooxygenase/tryptophan 5-monooxygenase activation protein, zeta polypeptide): is active in, IDA PMID:22124272; IMP PMID:22124272

Genes annotated directly: is active in, ISO (20):
- Calca (calcitonin/calcitonin-related polypeptide, alpha)
- Pdyn (prodynorphin)
- Ntm (neurotrimin)
- Tnr (tenascin R)
- Vti1a (vesicle transport through interaction with t-SNAREs 1A)
- Shh (sonic hedgehog signaling molecule)
- Ctnnd1 (catenin delta 1)
- Grin3b (glutamate receptor, ionotropic, NMDA3B)
- Syt7 (synaptotagmin VII)
- Mal2 (mal, T cell differentiation protein 2)
- Synpr (synaptoporin)
- Bsn (bassoon)
- Grin2b (glutamate receptor, ionotropic, NMDA2B (epsilon 2))
- Anks1b (ankyrin repeat and sterile alpha motif domain containing 1B)
- Vamp7 (vesicle-associated membrane protein 7)
- Gabra6 (gamma-aminobutyric acid type A receptor subunit alpha 6)
- Shank2 (SH3 and multiple ankyrin repeat domains 2)
- Grin1 (glutamate receptor, ionotropic, NMDA1 (zeta 1))
- Sh3gl2 (SH3-domain GRB2-like 2)
- Igsf8 (immunoglobulin superfamily, member 8)

Genes annotated directly: is active in, ISO; IEA (8):
Slc16a7 Epha7 Rogdi Lrrtm2 Syt1 Slc6a9 Snap47 Grin2d

GO term: hippocampal mossy fiber to CA3 synapse
One of the giant synapses that form between the mossy fiber axons of dentate gyrus granule cells and the large complex spines of CA3 pyramidal cells. It consists of a giant bouton known as the mossy fiber expansion, synapsed to the complex, multiheaded spine (thorny excresence) of a CA3 pyramidal cell.
Identifier: GO:0098686
Parent terms: is a neuron to neuron synapse
